# Zfp366 (zinc finger protein 366)

Organism: Mus musculus
Source: DoRothEA, low-confidence levels D and E
Confidence scale: A (highest, curated) to E (lowest, predicted from motifs or co-expression)

Confidence E, positive mode of regulation (239):
4930503L19Rik, A2m, Abcg3, Ablim3, Acer2, Acvrl1, Adap2, Adcy4, Adgrf5, Adgrl4, Adra2c, Afap1l1, Ano2, Antxrl, Apol10a, Apol10b, Apol11a, Apol11b, Apol9a, Apol9b, Arap3, Arhgap31, Arhgef15, Arl15, Asap2,
Asb9, Atoh8, Avpr2, Bmp6, Btnl9, C130074G19Rik, Ca4, Calcrl, Capn11, Card10, Card6, Cbx2, Ccdc85a, Ccdc88c, Ccm2l, Ccr2, Cd300lg, Cd34, Cd36, Cd93, Cdh5, Clec14a, Cnr1, Cpne2, Crybg3,
Cttnbp2nl, Cyyr1, Dach1, Dipk2b, Dock6, Dock9, Ebf3, Efnb1, Egfl7, Elk3, Elmo1, Emcn, Eng, Epha4, Eps8, Erg, Esam, Ets1, Exoc3l, Exoc3l2, Exoc6, F8, Fam110d, Fam124b, Fgd5,
Fli1, Flt1, Flt4, Fmnl3, Fnbp1l, Frmd3, Fut4, Fzd4, Garre1, Gata2, Gimap1, Gimap3, Gimap4, Gimap5, Gimap6, Gimap7, Gimap8, Gipc3, Git1, Git2, Gja4, Gjc1, Gpihbp1, Gpr146, Gprc5b,
Hid1, Hip1, Hoxb6, Hoxb7, Hspa12b, Icam2, Ifnar1, Il27ra, Ipo11, Itga6, Jcad, Kank3, Kcnc4, Kcnh4, Kctd12, Kdr, Kif17, Kif26a, Kl, Lcn10, Lcn6, Ldb2, Lhx6, Lifr, Lnx1,
Lratd2, Lrrc8c, Lyl1, Mapk12, Mcf2l, Mecom, Mfap3, Mfng, Mmrn1, Mmrn2, Mrtfb, Mug1, Mug2, Myct1, Myo5c, Neurl1b, Nhsl2, Nova2, Npr1, Nr5a2, Nrn1, Nrros, Nuak1, Palmd, Pcdh1,
Pcdh12, Pde2a, Pdgfb, Pear1, Pecam1, Phactr2, Pkn3, Plvap, Plxnd1, Podxl, Ppp1r13b, Ppp1r16b, Prcd, Prkch, Ptprb, Ptprm, Ralb, Ralgapa2, Ramp3, Rap2a, Rapgef3, Rasgrf2, Rassf9, Recql, Resf1,
Rnf125, Rnf144a, Robo4, Rundc3b, S1pr1, S1pr4, Scarf1, Scnn1b, Sec14l1, Sema3g, Sh2d3c, Sh3bgrl2, Shank3, She, Shroom4, Slc1a1, Slc25a30, Slc7a6os, Slco2a1, Smad1, Sox17, Spaar, Sparcl1, Spry3, Sptbn1,
Sptlc2, St6gal1, St6galnac1, St6galnac3, Stard8, Tal1, Taok2, Tcf4, Tecpr1, Tek, Tgfbr2, Thsd1, Tie1, Tinagl1, Tlr4, Tm6sf1, Tmc7, Tmem140, Tmem204, Tmem273, Tmem44, Tmem88, Tmtc1, Tnfaip8l1, Tnfrsf8,
Trak2, Tram2, Tspan14, Tspan18, Tspan7, Ushbp1, Utrn, Vash1, Vwf, Zfp422, Zfp521, Zfy1, Zfy2, Zscan20
